Organism: Pseudomonas aeruginosa PAO1
Source: Gene Ontology annotations
Aspect: biological process
Evidence codes: IDA direct assay

Genes annotated directly (1):
- aprA (alkaline metalloproteinase): involved in, IDA PMID:22859302

GO term: positive regulation of sodium ion transport
Any process that increases the frequency, rate or extent of the directed movement of sodium ions (Na+) into, out of or within a cell, or between cells, by means of some agent such as a transporter or pore.
Identifier: GO:0010765
Parent terms: is a regulation of sodium ion transport; is a positive regulation of monoatomic ion transport
Regulates: positively regulates sodium ion transport
